Organism: Homo sapiens
Source: Human Phenotype Ontology gene annotations

Genes with this phenotype in their diseases (47):
- FLVCR1 (FLVCR choline and heme transporter 1): Posterior column ataxia-retinitis pigmentosa syndrome (ORPHA:88628, occasional)
- MT-ND4 (mitochondrially encoded NADH dehydrogenase 4): MELAS (ORPHA:550, occasional)
- MT-TS1 (mitochondrially encoded tRNA serine 1 (UCN)): MELAS (ORPHA:550, occasional)
- MT-CO2 (mitochondrially encoded cytochrome c oxidase II): MELAS (ORPHA:550, occasional)
- WFS1 (wolframin ER transmembrane glycoprotein): Wolfram-like syndrome (ORPHA:411590, frequent)
- LIG3 (DNA ligase 3): Mitochondrial neurogastrointestinal encephalomyopathy (ORPHA:298, very frequent)
- IARS2 (isoleucyl-tRNA synthetase 2, mitochondrial): Leigh syndrome (ORPHA:506, very rare)
- SLC2A1 (solute carrier family 2 member 1): Alternating hemiplegia of childhood (ORPHA:2131, very frequent)
- MT-TS2 (mitochondrially encoded tRNA serine 2 (AGU/C)): MELAS (ORPHA:550, occasional)
- SON (SON DNA and RNA binding protein): ZTTK syndrome (ORPHA:500150, occasional)
- MT-CO3 (mitochondrially encoded cytochrome c oxidase III): MELAS (ORPHA:550, occasional)
- ATP1A3 (ATPase Na+/K+ transporting subunit alpha 3): Alternating hemiplegia of childhood (ORPHA:2131, very frequent)
- NUTM2B-AS1 (NUTM2B antisense RNA 1): Oculopharyngeal Myopathy with Leukoencephalopathy 1 (OMIM:618637)
- HSD17B10 (hydroxysteroid 17-beta dehydrogenase 10): HSD10 disease, infantile type (ORPHA:391428, occasional)
- MT-TH (mitochondrially encoded tRNA histidine): MELAS (ORPHA:550, occasional)
- MDM2 (MDM2 proto-oncogene): Well-differentiated liposarcoma (ORPHA:99971, occasional)
- SCN2A (sodium voltage-gated channel alpha subunit 2): Alternating hemiplegia of childhood (ORPHA:2131, very frequent)
- HMGA2 (high mobility group AT-hook 2): Well-differentiated liposarcoma (ORPHA:99971, occasional)
- FUS (FUS DNA/RNA binding protein): Myxoid/round cell liposarcoma (ORPHA:99967, occasional)
- TXN2 (thioredoxin 2): Combined oxidative phosphorylation defect type 29 (ORPHA:478029, very frequent)
- DHCR7 (7-dehydrocholesterol reductase): Smith-Lemli-Opitz syndrome (OMIM:270400)
- CAMK2B (calcium/calmodulin dependent protein kinase II beta): intellectual developmental disorder, autosomal dominant 54 (OMIM:617799, 1/10)
- MT-CO1 (mitochondrially encoded cytochrome c oxidase I): MELAS (ORPHA:550, occasional)
- MT-TL1 (mitochondrially encoded tRNA leucine 1 (UUA/G)): MELAS (ORPHA:550, occasional)
- CACNA1A (calcium voltage-gated channel subunit alpha1 A): Alternating hemiplegia of childhood (ORPHA:2131, very frequent)
- TANGO2 (transport and golgi organization 2 homolog): Recurrent metabolic encephalomyopathic crises-rhabdomyolysis-cardiac arrhythmia-intellectual disability syndrome (ORPHA:480864, frequent)
- UBR7 (ubiquitin protein ligase E3 component n-recognin 7): Li-Campeau syndrome (OMIM:619189, 1/7)
- RRM1 (ribonucleotide reductase catalytic subunit M1): progressive external ophthalmoplegia with mitochondrial dna deletions, autosomal recessive 6 (OMIM:620647, 2/5)
- MT-TF (mitochondrially encoded tRNA phenylalanine): MELAS (ORPHA:550, occasional)
- MPV17 (mitochondrial inner membrane protein MPV17): mitochondrial DNA depletion syndrome 6 (hepatocerebral type) (OMIM:256810, 1/1)
- MT-TW (mitochondrially encoded tRNA tryptophan): MELAS (ORPHA:550, occasional)
- MT-TL2 (mitochondrially encoded tRNA leucine 2 (CUN)): Alternating hemiplegia of childhood (ORPHA:2131, very frequent)
- ATP1A2 (ATPase Na+/K+ transporting subunit alpha 2): Alternating hemiplegia of childhood (ORPHA:2131, very frequent)
- RHOBTB2 (Rho related BTB domain containing 2): Alternating hemiplegia of childhood (ORPHA:2131, very frequent)
- RRM2B (ribonucleotide reductase regulatory TP53 inducible subunit M2B): Mitochondrial neurogastrointestinal encephalomyopathy (ORPHA:298, very frequent)
- MT-ND1 (mitochondrially encoded NADH dehydrogenase 1): MELAS (ORPHA:550, occasional)
- CAMK2A (calcium/calmodulin dependent protein kinase II alpha): intellectual developmental disorder, autosomal dominant 53 (OMIM:617798, 1/14)
- SLC1A3 (solute carrier family 1 member 3): Alternating hemiplegia of childhood (ORPHA:2131, very frequent)
- POLG (DNA polymerase gamma, catalytic subunit): Mitochondrial neurogastrointestinal encephalomyopathy (ORPHA:298, very frequent); mitochondrial DNA depletion syndrome 1 (OMIM:603041); mitochondrial DNA depletion syndrome 4b (OMIM:613662)
- MT-ND5 (mitochondrially encoded NADH dehydrogenase 5): MELAS (ORPHA:550, occasional)
- TYMP (thymidine phosphorylase): Mitochondrial neurogastrointestinal encephalomyopathy (ORPHA:298, very frequent); mitochondrial DNA depletion syndrome 1 (OMIM:603041)
- MT-TQ (mitochondrially encoded tRNA glutamine): MELAS (ORPHA:550, occasional)
- DDIT3 (DNA damage inducible transcript 3): Myxoid/round cell liposarcoma (ORPHA:99967, occasional)
- ZMYM3 (zinc finger MYM-type containing 3): intellectual developmental disorder, X-linked 112 (OMIM:301111, 2/2)
- CDK4 (cyclin dependent kinase 4): Well-differentiated liposarcoma (ORPHA:99971, occasional)
- MT-ND6 (mitochondrially encoded NADH dehydrogenase 6): MELAS (ORPHA:550, occasional)
- HNRNPK (heterogeneous nuclear ribonucleoprotein K): Neurodevelopmental disorder-craniofacial dysmorphism-cardiac defect-skeletal anomalies syndrome due to 9q21.3 microdeletion (ORPHA:352665, occasional); Neurodevelopmental disorder-craniofacial dysmorphism-cardiac defect-skeletal anomalies syndrome due to a point mutation (ORPHA:453504, occasional)

Genes in whose patients this phenotype was looked for and not seen (2):
- GUK1 (guanylate kinase 1): mitochondrial DNA depletion syndrome-21 (OMIM:621071, 0/4)
- PRDM12 (PR/SET domain 12): congenital insensitivity to pain-hypohidrosis syndrome (OMIM:616488, 0/18)

Further genes annotated to more specific terms (75):
- AAAS (aladin WD repeat nucleoporin)
- ACTA2 (actin alpha 2, smooth muscle)
- ACTB (actin beta)
- ACTG2 (actin gamma 2, smooth muscle)
- ARPC5 (actin related protein 2/3 complex subunit 5)
- BRCA1 (BRCA1 DNA repair associated)
- BRCA2 (BRCA2 DNA repair associated)
- BUD13 (BUD13 spliceosome associated protein)
- CAVIN1 (caveolae associated protein 1)
- CDKN2A (cyclin dependent kinase inhibitor 2A)
- CEACAM3 (CEA cell adhesion molecule 3)
- CEACAM6 (CEA cell adhesion molecule 6)
- CFTR (CF transmembrane conductance regulator)
- CLCA4 (chloride channel accessory 4)
- CLMP (CXADR like cell adhesion molecule)
- COL4A5 (collagen type IV alpha 5 chain)
- COL4A6 (collagen type IV alpha 6 chain)
- CPOX (coproporphyrinogen oxidase)
- DCTN4 (dynactin subunit 4)
- EDNRA (endothelin receptor type A)
- ERBB3 (erb-b2 receptor tyrosine kinase 3)
- EWSR1 (EWS RNA binding protein 1)
- FAH (fumarylacetoacetate hydrolase)
- FCGR2A (Fc gamma receptor IIa)
- FLNA (filamin A)
- FOXP3 (forkhead box P3)
- GCLC (glutamate-cysteine ligase catalytic subunit)
- GLA (galactosidase alpha)
- GMPPA (GDP-mannose pyrophosphorylase A)
- GSTM3 (glutathione S-transferase mu 3)
- GUCY1A1 (guanylate cyclase 1 soluble subunit alpha 1)
- GUCY2C (guanylate cyclase 2C)
- HFE (homeostatic iron regulator)
- HMBS (hydroxymethylbilane synthase)
- HMOX1 (heme oxygenase 1)
- IDS (iduronate 2-sulfatase)
- IVNS1ABP (influenza virus NS1A binding protein)
- KCNN4 (potassium calcium-activated channel subfamily N member 4)
- KIF26A (kinesin family member 26A)
- KRAS (KRas proto-oncogene, GTPase)
- LMOD1 (leiomodin 1)
- MEIS2 (Meis homeobox 2)
- MIF (macrophage migration inhibitory factor)
- MRAP (melanocortin 2 receptor accessory protein)
- MTRFR (mitochondrial translation release factor in rescue)
- MYH11 (myosin heavy chain 11)
- MYL9 (myosin light chain 9)
- MYLK (myosin light chain kinase)
- MYO1H (myosin IH)
- NDC1 (NDC1 transmembrane nucleoporin)
- PALB2 (partner and localizer of BRCA2)
- PALLD (palladin, cytoskeletal associated protein)
- PHOX2B (paired like homeobox 2B)
- PPOX (protoporphyrinogen oxidase)
- RABL3 (RAB, member of RAS oncogene family like 3)
- RAD21 (RAD21 cohesin complex component)
- SAMD9 (sterile alpha motif domain containing 9)
- SERPINA1 (serpin family A member 1)
- SGO1 (shugoshin 1)
- SLC11A1 (solute carrier family 11 member 1)
- SLC18A3 (solute carrier family 18 member A3)
- SLC26A9 (solute carrier family 26 member 9)
- SLC6A14 (solute carrier family 6 member 14)
- SLC6A8 (solute carrier family 6 member 8)
- SLC9A3 (solute carrier family 9 member A3)
- SMAD4 (SMAD family member 4)
- SMO (smoothened, frizzled class receptor)
- SOX10 (SRY-box transcription factor 10)
- STAT3 (signal transducer and activator of transcription 3)
- STX1A (syntaxin 1A)
- TGFB1 (transforming growth factor beta 1)
- TP53 (tumor protein p53)
- TRAPPC11 (trafficking protein particle complex subunit 11)
- TWNK (twinkle mtDNA helicase)
- WT1 (WT1 transcription factor)

Phenotype: Gastrointestinal dysmotility
Abnormal intestinal contractions, such as spasms and intestinal paralysis, related to the loss of the ability of the gut to coordinate muscular activity because of endogenous or exogenous causes.
Identifier: HP:0002579
Synonyms: GI dysmotility
Parent terms: is a Abnormal gastrointestinal motility
Child terms with annotated genes: Ileus (34); Intestinal pseudo-obstruction (36); Small intestinal dysmotility (6); Abnormal peristalsis (27)
